# Armepavine

Organism: Homo sapiens
Source: Probes & Drugs

Targets (9):
- CACNA1S (calcium voltage-gated channel subunit alpha1 S): biochemical pActivity 5.02
- ADRA1A (adrenoceptor alpha 1A): biochemical pActivity 5.14
- KDM4E (lysine demethylase 4E): biochemical pActivity 4.4
- ADRA1B (adrenoceptor alpha 1B): biochemical pActivity 5.14
- ALOX15 (arachidonate 15-lipoxygenase): biochemical pActivity 4.6
- ADRA1D (adrenoceptor alpha 1D): biochemical pActivity 5.14
- CACNA1C (calcium voltage-gated channel subunit alpha1 C): biochemical pActivity 5.02
- ALDH1A1 (aldehyde dehydrogenase 1 family member A1): biochemical pActivity 4.35
- CACNA1D (calcium voltage-gated channel subunit alpha1 D): biochemical pActivity 5.02
